SNORD42B (Homo sapiens): relations recorded in curated interaction databases

SNORD42B interacts with RNA18S5 (IntAct) [PMID 27184079].